microRNA set: positive regulation of cytoskeleton organization (GO:0051495)
Species: Homo sapiens
Database: miEAA, GO Annotations indirect mature

microRNAs (147):
hsa-miR-100-5p, hsa-miR-1200, hsa-miR-1207-3p, hsa-miR-1224-3p, hsa-miR-1228-3p, hsa-miR-1229-3p, hsa-miR-1238-3p, hsa-miR-125a-3p, hsa-miR-1260a, hsa-miR-1260b, hsa-miR-1285-3p, hsa-miR-130b-5p, hsa-miR-1324, hsa-miR-140-5p, hsa-miR-146a-3p, hsa-miR-150-5p, hsa-miR-154-3p, hsa-miR-1827, hsa-miR-186-3p, hsa-miR-186-5p, hsa-miR-193b-3p, hsa-miR-196a-3p, hsa-miR-210-3p, hsa-miR-216b-5p, hsa-miR-218-1-3p,
hsa-miR-2276-5p, hsa-miR-25-3p, hsa-miR-301a-5p, hsa-miR-301b-5p, hsa-miR-3117-5p, hsa-miR-3124-3p, hsa-miR-3167, hsa-miR-3183, hsa-miR-3187-5p, hsa-miR-3191-5p, hsa-miR-3192-5p, hsa-miR-32-5p, hsa-miR-329-3p, hsa-miR-335-5p, hsa-miR-338-5p, hsa-miR-3613-3p, hsa-miR-362-3p, hsa-miR-363-3p, hsa-miR-367-3p, hsa-miR-378a-5p, hsa-miR-3919, hsa-miR-3921, hsa-miR-3934-5p, hsa-miR-3941, hsa-miR-425-5p,
hsa-miR-4252, hsa-miR-4287, hsa-miR-4312, hsa-miR-4324, hsa-miR-4325, hsa-miR-4327, hsa-miR-4433a-5p, hsa-miR-4433b-5p, hsa-miR-4469, hsa-miR-4486, hsa-miR-4524b-3p, hsa-miR-4537, hsa-miR-455-3p, hsa-miR-4649-5p, hsa-miR-4653-5p, hsa-miR-466, hsa-miR-4668-5p, hsa-miR-4672, hsa-miR-4682, hsa-miR-4685-3p, hsa-miR-4723-3p, hsa-miR-4738-3p, hsa-miR-4753-3p, hsa-miR-4768-5p, hsa-miR-4793-3p,
hsa-miR-487a-3p, hsa-miR-490-3p, hsa-miR-495-3p, hsa-miR-503-3p, hsa-miR-508-5p, hsa-miR-511-5p, hsa-miR-5189-5p, hsa-miR-520g-3p, hsa-miR-520h, hsa-miR-544b, hsa-miR-5586-3p, hsa-miR-5589-5p, hsa-miR-5688, hsa-miR-5691, hsa-miR-5692a, hsa-miR-5694, hsa-miR-600, hsa-miR-603, hsa-miR-612, hsa-miR-615-3p, hsa-miR-627-3p, hsa-miR-640, hsa-miR-642a-5p, hsa-miR-6499-3p, hsa-miR-6504-3p,
hsa-miR-6512-3p, hsa-miR-6512-5p, hsa-miR-6516-5p, hsa-miR-661, hsa-miR-670-3p, hsa-miR-6720-5p, hsa-miR-6729-5p, hsa-miR-6741-3p, hsa-miR-6748-3p, hsa-miR-6769b-3p, hsa-miR-6778-3p, hsa-miR-6780a-3p, hsa-miR-6790-3p, hsa-miR-6805-3p, hsa-miR-6808-5p, hsa-miR-6809-3p, hsa-miR-6821-3p, hsa-miR-6833-3p, hsa-miR-6845-3p, hsa-miR-6849-3p, hsa-miR-6860, hsa-miR-6861-5p, hsa-miR-6867-3p, hsa-miR-6880-3p, hsa-miR-6881-3p,
hsa-miR-6885-3p, hsa-miR-6892-3p, hsa-miR-6893-5p, hsa-miR-7-1-3p, hsa-miR-7-2-3p, hsa-miR-7110-3p, hsa-miR-7111-3p, hsa-miR-7113-3p, hsa-miR-744-5p, hsa-miR-764, hsa-miR-766-3p, hsa-miR-7703, hsa-miR-7851-3p, hsa-miR-8485, hsa-miR-876-5p, hsa-miR-877-5p, hsa-miR-9-3p, hsa-miR-92a-3p, hsa-miR-92b-3p, hsa-miR-93-3p, hsa-miR-939-3p, hsa-miR-940
